Organism: Gallus gallus
Source: Gene Ontology annotations
Aspect: biological process
Evidence codes: IEA electronic annotation

Genes annotated directly (3):
- CCT2 (chaperonin containing TCP1 subunit 2): involved in, IEA
- CCT4 (chaperonin containing TCP1 subunit 4): involved in, IEA
- DKC1 (dyskerin pseudouridine synthase 1): involved in, IEA

GO term: positive regulation of telomerase RNA localization to Cajal body
Any process that activates or increases the frequency, rate or extent of telomerase RNA localization to Cajal body.
Identifier: GO:1904874
Synonyms: up regulation of telomerase RNA localization to Cajal body; up-regulation of telomerase RNA localization to Cajal body; upregulation of telomerase RNA localization to Cajal body
Parent terms: is a positive regulation of biological process; is a regulation of telomerase RNA localization to Cajal body
Regulates: positively regulates telomerase RNA localization to Cajal body
